# stereocilium bundle organization

Organism: Macaca mulatta
Source: Gene Ontology annotations
Aspect: biological process
Evidence codes: IEA electronic annotation

A process that is carried out at the cellular level which results in the assembly, arrangement of constituent parts, or disassembly of a sensory hair cell stereocilium bundle.

Genes annotated directly (1):
- EMX2 (empty spiracles homeobox 2): involved in, IEA

Identifier: GO:0160194
Parent terms: is a cellular component organization
